gap junction plaque number increased
Caenorhabditis elegans, WormBase phenotype annotations

One or more cells exhibit an increase in number of gap junction plaques, sets of associated gap junctions, compared to controls.

Identifier: WBPhenotype:0002521
Parent terms: is a gap junction plaque morphology abnormal

Genes whose perturbation gives this phenotype (2):
- unc-33 (Amidohydrolase-related domain-containing protein;Protein unc-33): (allele) WBPaper00049389
- unc-44 (AO66 ankyrin;Ankyrin-2;Trans-sialidase;UNC-44;ZU5 domain-containing protein): (allele) WBPaper00049389
